# Hoxb4 (homeobox B4)

Organism: Mus musculus
Source: TransmiR v3, ChIP-seq

Level 1: binding at a predicted promoter (46):
mmu-mir-12201 mmu-mir-135a-1 mmu-mir-15b mmu-mir-16-2 mmu-mir-1907 mmu-mir-191 mmu-mir-1932 mmu-mir-1941 mmu-mir-1942 mmu-mir-223 mmu-mir-23a mmu-mir-24-2 mmu-mir-27a mmu-mir-2861 mmu-mir-3082 mmu-mir-3099 mmu-mir-30c-1 mmu-mir-30e mmu-mir-345 mmu-mir-3473e mmu-mir-3960 mmu-mir-425 mmu-mir-5135 mmu-mir-5620 mmu-mir-6236
mmu-mir-6376 mmu-mir-6924 mmu-mir-6976 mmu-mir-6986 mmu-mir-6990 mmu-mir-6999 mmu-mir-702 mmu-mir-7047 mmu-mir-7063 mmu-mir-7065 mmu-mir-7094-2 mmu-mir-7216 mmu-mir-7227 mmu-mir-7578 mmu-mir-7687 mmu-mir-7b mmu-mir-8090 mmu-mir-8097 mmu-mir-8099-1 mmu-mir-8109 mmu-mir-8114

Level 2: binding at a promoter supported by high-throughput data (36):
mmu-mir-188, mmu-mir-1934, mmu-mir-21a, mmu-mir-3064, mmu-mir-3084-1, mmu-mir-3092, mmu-mir-3473d, mmu-mir-362, mmu-mir-423, mmu-mir-500, mmu-mir-501, mmu-mir-5114, mmu-mir-5121, mmu-mir-532, mmu-mir-6387, mmu-mir-6538, mmu-mir-6897, mmu-mir-6916, mmu-mir-6925, mmu-mir-6958, mmu-mir-6966, mmu-mir-6979, mmu-mir-6984, mmu-mir-6987, mmu-mir-7009,
mmu-mir-701, mmu-mir-7068, mmu-mir-7069, mmu-mir-7073, mmu-mir-7089, mmu-mir-709, mmu-mir-7092, mmu-mir-7237, mmu-mir-7676-2, mmu-mir-7a-1, mmu-mir-8108
